# congenital stationary night blindness 1E

Organism: Xenopus laevis
Source: Alliance of Genome Resources disease annotations
Evidence codes: IEA electronic annotation

A congenital stationary night blindness characterized by autosomal recessive inheritance that has material basis in homozygous or compound heterozygous mutation in the GPR179 gene on chromosome 17q12.

Associated genes (2):
- gpr179.S (G protein-coupled receptor 179 S homeolog): implicated via orthology, IEA based on GPR179 (Hsa)
- gpr179.L (G protein-coupled receptor 179 L homeolog): implicated via orthology, IEA based on GPR179 (Hsa)

Identifier: DOID:0110869
Synonyms: congenital stationary night blindness 1E autosomal recessive; congenital stationary night blindness, type 1E; CSNB1E; CSNB, complete, autosomal recessive; GPR179-related condition; GPR179-RELATED DISORDERS
Parent terms: is a congenital stationary night blindness; is a autosomal recessive disease
